Organism: Gallus gallus
Source: Gene Ontology annotations
Aspect: molecular function
Evidence codes: IEA electronic annotation

Genes annotated directly (1):
- TERT (telomerase reverse transcriptase): enables, IEA

GO term: template-free RNA nucleotidyltransferase activity
Catalysis of the reaction: nucleoside triphosphate + RNA(n) = diphosphate + RNA(n+1); the addition of a terminal nucleotide to an RNA molecule in the absence of a nucleic acid template.
Identifier: GO:0098680
Parent terms: is a nucleotidyltransferase activity; is a catalytic activity, acting on RNA
